GO term: negative regulation of sodium ion transmembrane transport
Species: Rattus norvegicus
Database: Gene Ontology annotations
Description: Any process that stops, prevents or reduces the frequency, rate or extent of sodium ion transmembrane transport.
Identifier: GO:1902306
Synonyms: down regulation of sodium ion membrane transport; down regulation of sodium ion transmembrane transport; down-regulation of sodium ion membrane transport; down-regulation of sodium ion transmembrane transport; downregulation of sodium ion membrane transport; downregulation of sodium ion transmembrane transport
Parent terms: is a negative regulation of sodium ion transport; is a regulation of sodium ion transmembrane transport; is a negative regulation of cation transmembrane transport
Regulates: negatively regulates sodium ion transmembrane transport
Child terms with annotated genes: negative regulation of sodium ion export across plasma membrane (2); negative regulation of sodium ion import across plasma membrane (6)
Aspect: biological process
Evidence codes: IEA electronic annotation; ISO sequence orthology

Genes annotated directly (6):
- Camk2d (calcium/calmodulin-dependent protein kinase II delta): involved in, ISO
- Commd1 (copper metabolism domain containing 1): involved in, ISO
- Mir192 (microRNA 192): acts upstream of, ISO
- Nedd4l (NEDD4 like E3 ubiquitin protein ligase): involved in, IEA; ISO
- Osr1 (odd-skipped related transcription factor 1): involved in, ISO
- Stk39 (serine threonine kinase 39): involved in, IEA; ISO

Further genes annotated to more specific terms (7):
Agrn, Drd3, Fgf12, Mir24-1, Mir24-2, Mir448, Pcsk9
